GO term: negative regulation of translational frameshifting
Species: Aspergillus nidulans FGSC A4
Database: Gene Ontology annotations
Description: Any process that stops, prevents or reduces the frequency, rate or extent of translational frameshifting.
Identifier: GO:2001125
Parent terms: is a negative regulation of translational elongation; is a regulation of translational frameshifting
Regulates: negatively regulates translational frameshifting
Aspect: biological process
Evidence codes: IBA biological aspect of ancestor; IEA electronic annotation

Genes annotated directly (1):
- cpcB (guanine nucleotide-binding protein subunit beta): involved in, IBA; IEA
